Gene set: MP:0005533 increased body temperature
Species: Mus musculus
Database: Enrichr library MGI Mammalian Phenotype 2017
Set type: genes associated with a phenotype

Genes (22):
- Abcg1 (ATP binding cassette subfamily G member 1)
- Bscl2 (BSCL2 lipid droplet biogenesis associated, seipin)
- Camkk2 (calcium/calmodulin-dependent protein kinase kinase 2, beta)
- Cbl (Cbl proto-oncogene)
- Cidec (cell death-inducing DFFA-like effector c)
- Gpd2 (glycerol phosphate dehydrogenase 2, mitochondrial)
- Hadh (hydroxyacyl-Coenzyme A dehydrogenase)
- Il6 (interleukin 6)
- Lgmn (legumain)
- Mchr1 (melanin-concentrating hormone receptor 1)
- Mgll (monoglyceride lipase)
- Mogat2 (monoacylglycerol O-acyltransferase 2)
- Ntsr1 (neurotensin receptor 1)
- Pitx3 (paired-like homeodomain transcription factor 3)
- Pparg (peroxisome proliferator activated receptor gamma)
- Prkar2b (protein kinase, cAMP dependent regulatory, type II beta)
- Serpine1 (serine (or cysteine) peptidase inhibitor, clade E, member 1)
- Slc27a5 (solute carrier family 27 (fatty acid transporter), member 5)
- Tgfb1 (transforming growth factor, beta 1)
- Thra (thyroid hormone receptor alpha)
- Timp3 (tissue inhibitor of metalloproteinase 3)
- Tnks (tankyrase, TRF1-interacting ankyrin-related ADP-ribose polymerase)
